cysteine desulfurase activity
Schizosaccharomyces pombe, Gene Ontology annotations

Catalysis of the reaction: L-cysteine + [enzyme]-cysteine = L-alanine + [enzyme]-S-sulfanylcysteine.

Identifier: GO:0031071
Parent terms: is a sulfurtransferase activity
Aspect: molecular function
Evidence codes: IBA biological aspect of ancestor; IEA electronic annotation; ISO sequence orthology; ISS sequence or structural similarity

Genes annotated directly (3):
- SPOM_SPAC11D3.10 (cysteine desulfurase nifs family protein): enables, ISS; IBA
- SPOM_SPCC777.03C (cysteine desulfurase nifs family protein): enables, ISS; IBA
- nfs1 (cysteine desulfurase Nfs1): enables, IEA; ISO (occurs in mitochondrial matrix; part of mitochondrial tRNA wobble position uridine thiolation); ISS; IBA
